Organism: Gallus gallus
Source: Gene Ontology annotations
Aspect: molecular function
Evidence codes: IEA electronic annotation

Genes annotated directly (1):
- BCO2 (beta-carotene oxygenase 2): enables, IEA

GO term: beta,beta-carotene-9',10'-cleaving oxygenase activity
Catalysis of the reaction: beta-carotene + O2 = 10'-apo-beta-carotenal + beta-ionone.
Identifier: GO:0102076
Parent terms: is a oxidoreductase activity, acting on single donors with incorporation of molecular oxygen, incorporation of two atoms of oxygen
